Pituitary cancer
Homo sapiens, Enrichr library Rare Diseases AutoRIF ARCHS4 Predictions

Set type: genes associated with a disease
Resource: https://amp.pharm.mssm.edu/geneshot/

Genes (200):
ABCC1, ABCD1, ACIN1, ACTN4, AKT1, AKT1S1, ALYREF, ANAPC2, ANKRD52, AP1B1, AP3D1, APH1A, ARFGAP1, ARHGEF11, ARHGEF2, ATP13A3, ATXN2L, B4GALT5, BAG6, BCL3, BLTP2, CALR, CANT1, CAPNS1, CARM1,
CCAR2, CCDC71, CDC42BPB, CEBPB, CENPB, CERS2, CHERP, CHMP4B, CHPF2, CLCN7, CLPTM1, CLUH, CMTR1, CNOT3, CTSZ, CYFIP1, DCAF15, DDX54, DHX37, DHX38, DLST, DNM2, DOT1L, EHD1, EIF3B,
EIF4G1, EIF4H, EPOP, ERF, FAM120A, FBXL19, FLII, FURIN, GAA, GAK, GALNT2, GANAB, GATAD2A, GCN1, GNB2, GRAMD1A, GRINA, GRN, GTF3C1, HCFC1, HDGF, HDLBP, HIRA, HMGXB3, HNRNPL,
HNRNPUL1, HTT, HUWE1, ICAM1, IER3, INCENP, INF2, INPPL1, INTS1, IRAK1, ISY1-RAB43, KDM5C, KHSRP, KLF16, LAMP1, LASP1, LMNA, LMNB2, LONP1, LRRC59, MAFG, MAN2B1, MAPKAP1, MAPKAPK2, MGAT1,
MGAT4B, MMP14, MOGS, MYBBP1A, MYH9, MYO9B, NACC1, NAGLU, NCOR2, NECTIN2, NELFB, NFE2L1, NFKB2, NIBAN2, NINJ1, NOMO1, NOP9, NPLOC4, NUCB1, OGFR, P4HB, PACSIN2, PCNX3, PES1, PFKFB3,
PHRF1, PIEZO1, PIM3, PKM, PLAUR, PLEKHM2, PLXNB2, POM121, PPIF, PPP6R1, PRKCSH, PRPF19, PRPF8, PRRC2A, PSMD3, PTBP1, PTPA, PTPN1, RAB1B, RAB35, RAB5C, RAD23B, RAPGEF1, RAVER1, REXO1,
RNF40, RPTOR, RRBP1, SART1, SBF1, SBNO2, SCAF1, SDF4, SEC16A, SEC61A1, SENP3, SEPTIN9, SLC39A7, SLC4A2, SMARCD2, SMG5, SNX9, SPHK1, SPSB1, SQSTM1, SRC, STRN4, SUPT6H, SURF4, SZRD1,
TAOK2, TBC1D9B, TICAM1, TJP2, TMEM63B, TNIP1, TNS3, TPD52L2, TRAF7, TRIM25, TRIM28, TRIP10, TRRAP, TSPAN4, TTYH3, U2AF2, UBE2Z, UPF1, VAC14, WDR1, XAB2, YKT6, ZC3H12A, ZC3H7B, ZDHHC5
